Organism: Homo sapiens
Source: ChEA3 tissue library, adipose
Content: genes co-expressed with the factor in samples of this tissue

Co-expressed genes (300):
NKAIN4, RP11-350E12.5, VSNL1, TNRC18P2, SLC16A11, ABCG4, RP11-172C16.4, SHH, CTC-471J1.10, TMPOP2, CDKL2, MRPL2P1, LAPTM4BP2, CBX3P4, PHB1P21, VDAC1P10, GS1-309P15.4, RP4-764D2.1, C1DP2, RP11-42O15.2, TMEM238, ARHGAP42P1, RP13-347D8.1, GMCL2, NDUFB5P1,
ACTN3, RP11-361A23.3, AC016772.4, AC111200.7, PCNPP3, CTD-2538A21.1, RP11-395L14.17, TNPO1P2, ABCD1P5, RP11-478H16.1, SEPHS1P4, PAICSP2, YWHABP1, NPM1P52, BTF3L4P1, SETP1, AHCYP7, RP11-278L15.3, BMI1P1, RP11-460I13.6, AC026271.5, CHTF8P1, AC090945.1, COX6CP16, CTAGE12P,
EIF3LP3, OLA1P1, IGBP1P4, CTC-756D1.1, SEPTIN7P7, DYNLL1P3, ZNF625-ZNF20, AC098824.6, IMMTP1, NDUFB9P2, RP1-192P9.1, VDAC1P5, UBBP2, RPS4XP7, CYCSP48, TECRP2, B3GAT3P1, KRT19P1, HSPD1P2, ACTG2, AC016716.1, GYG1P3, ATP5F1AP7, SNX6P1, RP11-524L6.2,
RP3-514P16.1, UBE2WP1, ANP32AP1, MEMO1P3, RP11-106D4.3, TBCAP1, RPL15P1, EPHA7, GAS2L1P2, ABCF2P1, UBE2Q2P10, RP11-168J18.6, HNRNPCP4, CCNQP1, SUCLA2P3, RP11-90H3.1, AC017079.3, SP3P, EEF1A1P38, NUTF2P6, RP5-854E16.2, GOLM2P1, CNOT7P1, RP11-164H5.1, PEBP1P2,
RP11-265G8.3, HSPD1P8, PPP1R14BP2, CTAGE11P, RP11-603B24.2, RBMXP1, DNAJB1P1, RP11-700P18.1, RP3-339A18.3, RP1-22N22.1, SBF1P1, RP13-75G22.1, RP13-93L13.2, EEF1A1P24, RPS4XP20, CTC-235G5.2, AC064850.4, RP11-347H15.2, RP11-467N20.7, RANP5, RP11-77P16.1, AC008265.2, COX5BP1, RP1-3E10.2, EEF1DP5,
PA2G4P2, PMPCAP1, RPS4XP19, SLC31A1P1, ZFYVE9P1, DCAF8L2, ATP5F1BP1, EEF1A1P16, RP11-286H14.4, CTAGE1, AC092569.2, RP3-467N11.2, CTD-2102P23.1, AC079112.1, XDH, RP4-580O19.2, DDX6P1, PFN1P1, TINAG, CYCSP1, RP11-30M20.1, BCL11A, RP5-837I24.1, PIN4P1, RPL10L,
RP11-567G24.1, RP11-472B18.1, RP1-136J15.5, YWHAQP7, RP11-672L10.5, FABP3P2, RP11-51C14.1, CTD-2122P11.1, RP11-411B10.5, RP11-759L5.2, KRT18P43, CTC-448F2.3, RP11-643G16.3, VTI1BP3, RP11-458F8.3, AC009413.2, VPS35P1, AC125238.2, CTB-187L3.1, TMEM63B, RP5-934G17.6, RPL29P24, SFTA3, VEZF1P1, RP4-570O12.2,
RP11-154D3.1, FOXA1, CCKAR, PSMD8P1, RAB6C, AC108039.1, RP11-30K9.7, HNRNPKP1, RP11-440K22.1, ATP6V1E1P1, SUMO1P1, RPS8P6, AC004899.3, GPS2P1, TUBB4BP2, CYCSP38, RP11-369G6.2, CTD-2347I17.1, BTF3P4, RPS19P1, RPL36AP6, RP11-272G22.2, RP3-406A7.3, EEF1A1P10, RPS8P3,
CTB-52I2.4, YWHAEP5, RP11-543B16.2, RP11-265B8.5, RP11-389O22.4, EIF5AP4, SEC14L3, AC114755.4, HNRNPMP1, CTD-2061E19.1, RP11-343B5.1, KB-1205A7.1, RP11-215P8.1, PGAM1P2, RP11-229A12.2, CNOT6LP1, ZFAND6P1, RP11-538P18.1, DPP3P2, CTD-2200P10.1, CTB-23I7.2, RP11-109P14.8, EEF1A1P12, KRT89P, RNF5P1,
GSTA7P, RPL17P51, EXOC5P1, EEF1A1P17, RP11-379K17.5, RP11-344L21.1, EEF1B2P2, CYCSP33, RP3-507I15.1, RP11-385M4.2, RPL7AP38, PA2G4P1, AC104076.2, ATP5MC2P1, RANP6, IGBP1P3, RPL24P4, NKX2-1, AC017081.2, RPL7AP60, AC079305.5, RPL5P29, PKMP1, NUTF2P7, CTD-2501O3.2,
HSP90B2P, RP11-104D3.2, FOXJ1, CTB-85P21.1, PKMP4, FOXN3P1, IMPDH1P11, GAPDHP51, RP11-77I22.4, RP11-313E4.1, CDK7P1, AC092573.2, RP5-972B16.2, RP11-356M20.1, RP13-88F20.1, CTC-398G3.2, RP11-204K16.1, COP1P1, ARL2BPP2, RPL7P5, RPS17P2, AC068137.13, RP11-347C18.1, CCT5P2, RP11-388B24.4,
LA16C-60G3.7, RP11-126D17.1, RP11-666O2.5, HLA-G, AC010492.2, AC104651.2, AF131215.1, RP11-829H16.2, EEF1A1P7, RPSAP25, CBX3P5, RP11-329A14.2, EIF5AP2, CTAGE10P, RP11-129H15.4, NPM1P49, CYP4F23P, RP11-641C17.1, RPL7P57, HSPD1P1, RP11-39C10.1, RP1-182O16.1, RPL31P11, RPL12P21, RPSAP28

Transcription factor: PURG (purine rich element binding protein G)
